Organism: Homo sapiens
Source: miEAA, HMDD precursor

microRNAs (3):
hsa-mir-142, hsa-mir-143, hsa-mir-150

microRNA set: Fever
